# APC/C:Cdc20 Mediated Degradation Of Mitotic Proteins R-HSA-176409

Organism: Homo sapiens
Source: Enrichr library Reactome 2022
Set type: genes taking part in a curated pathway
Resource: https://reactome.org/download-data

Genes (75):
PSMC4 ANAPC5 SEM1 PSMA5 PSME4 ANAPC10 PSMA1 UBE2E1 PSMD5 PSMB4 UBC PSMC3 PSMD4 PSMD6 NEK2 PSMD2 PSMA2 UBE2C RPS27A CDC20 CDC26 PSME3 PSMB1 CCNA2 UBB
PSMB7 PSMA3 ANAPC15 PSMB3 CDC27 MAD2L1 CCNA1 CCNB1 PSME2 PSMB6 ANAPC2 CDC23 PSMD13 PSME1 PSMB2 PSMA7 PSMD14 ANAPC16 PSMC5 CDC16 PSMD10 UBE2S PSMF1 BUB1B ANAPC4
PSMB5 PSMA6 PSMB9 PSMD7 PTTG1 PSMD3 CDK1 ANAPC11 UBA52 PSMC1 ANAPC1 PSMD12 PSMB8 BUB3 PSMD8 PSMC2 UBE2D1 PSMD9 PSMC6 PSMB11 ANAPC7 PSMA4 PSMD11 PSMB10 PSMA8
